Organism: Homo sapiens
Source: Gene Ontology annotations
Aspect: biological process
Evidence codes: HDA high-throughput direct assay; IBA biological aspect of ancestor; IC inferred by curator; IDA direct assay; IEA electronic annotation; IGI genetic interaction; IMP mutant phenotype; ISS sequence or structural similarity; TAS traceable author statement

Genes annotated directly (48):
- AGR2 (anterior gradient 2, protein disulphide isomerase family member): involved in, IMP (has input EGFR) PMID:25666625
- AKAP5 (A-kinase anchoring protein 5): involved in, IMP (occurs in hippocampal neuron; happens during voltage-gated calcium channel activity; has input PPP3CA) PMID:22343722
- AKT1 (AKT serine/threonine kinase 1): involved in, IMP PMID:8940145
- ARHGEF16 (Rho guanine nucleotide exchange factor 16): involved in, IMP PMID:20679435
- ATP2B4: involved in, IDA (regulates transport of PPP3CA) PMID:15955804
- CIB1 (calcium and integrin binding 1): involved in, IGI with UniProtKB:Q9Z0F4 PMID:20639889; IBA
- CNPY4 (canopy FGF signaling regulator 4): involved in, IMP (has input TLR4) PMID:16338228
- DLG1 (discs large MAGUK scaffold protein 1): involved in, IDA (has input KCNA5) PMID:12970345
- DPP10 (dipeptidyl peptidase like 10): involved in, IDA PMID:15671030
- DSG1 (desmoglein 1): involved in, IMP PMID:23524970
- EGFR (epidermal growth factor receptor): involved in, IDA (has input DGKQ) PMID:22732145
- EPHA2 (EPH receptor A2): involved in, IMP PMID:20679435
- EPHA3 (EPH receptor A3): involved in, IDA (has input EGFR) PMID:11877430
- EPHB2 (EPH receptor B2): involved in, ISS (has input GRIN1; occurs in neuron)
- GPER1 (G protein-coupled estrogen receptor 1): involved in, IDA PMID:23674134
- IFNG (interferon gamma): involved in, HDA PMID:11487543
- ITGA3 (integrin subunit alpha 3): involved in, IDA PMID:10455171
- ITGB1 (integrin subunit beta 1): involved in, IDA PMID:10455171
- KIF5B (kinesin family member 5B): involved in, IDA (has input KCNA5) PMID:19675065
- LGALS3 (galectin 3): involved in, IDA (has input PTPRT) PMID:24846175
- LRP1 (LDL receptor related protein 1): involved in, IGI with UniProtKB:P04925 (has input ComplexPortal:CPX-1134) PMID:23386614
- MIR223 (microRNA 223): involved in, IDA (occurs in ventricular cardiac muscle cell; has input SLC2A4) PMID:20080987
- NKD2 (NKD inhibitor of Wnt signaling pathway 2): involved in, IDA (has input TGFA) PMID:15064403
- NRXN1 (neurexin 1): involved in, ISS
- PDPK1 (3-phosphoinositide dependent protein kinase 1): involved in, IMP PMID:10567711
- PGRMC1 (progesterone receptor membrane component 1): involved in, IMP (occurs in neuron; occurs in neuronal cell body membrane; has input ComplexPortal:CPX-1134; occurs in neuron; occurs in synaptic membrane) PMID:25390692
- PIK3R1 (phosphoinositide-3-kinase regulatory subunit 1): involved in, ISS PMID:8052599
- PLS1 (plastin 1): involved in, ISS (occurs in enterocyte; results in development of brush border); IEA
- PRKACA (protein kinase cAMP-activated catalytic subunit alpha): involved in, IDA PMID:41652173
- PRKCE (protein kinase C epsilon): involved in, TAS (has input DGKQ) PMID:22732145; IEA
- PRKCH (protein kinase C eta): involved in, TAS (has input DGKQ) PMID:22732145; IEA
- PTPN9 (protein tyrosine phosphatase non-receptor type 9): acts upstream of or within, IDA PMID:27655914
- RAMP3 (receptor activity modifying protein 3): involved in, IDA PMID:23674134
- RANGRF (RAN guanine nucleotide release factor): involved in, IMP PMID:23420830
- RHOG (ras homolog family member G): involved in, IMP PMID:20679435
- SORBS1 (sorbin and SH3 domain containing 1): involved in, ISS
- SPTBN1 (spectrin beta, non-erythrocytic 1): involved in, IMP (has input PTPRC; occurs in T cell) PMID:24337748
- SQSTM1 (sequestosome 1): involved in, ISS (has input GRIA1); IEA
- STAC (SH3 and cysteine rich domain): involved in, ISS; IBA; IEA
- STAC2 (SH3 and cysteine rich domain 2): involved in, ISS; IBA; IEA
- STAC3 (SH3 and cysteine rich domain 3): involved in, ISS; IBA; IEA
- STX3 (syntaxin 3): involved in, IMP PMID:21720706
- STX4 (syntaxin 4): involved in, IMP (has input MMP14) PMID:15351710; IMP PMID:20956541; IMP PMID:21720706
- TNF (tumor necrosis factor): involved in, ISS (has input GRIA1; has target end location synaptic membrane; occurs in hippocampal neuron); ISS (occurs in hippocampal neuron; has input GRIA1; has target end location synaptic membrane); IEA
- TREM2 (triggering receptor expressed on myeloid cells 2): involved in, IDA (occurs in myeloid dendritic cell; has output CCR7) PMID:11602640
- WNK3 (WNK lysine deficient protein kinase 3): involved in, IDA PMID:16275913
- ZDHHC5 (zDHHC palmitoyltransferase 5): involved in, IMP PMID:31649195; IEA
- ZDHHC8 (zDHHC palmitoyltransferase 8): involved in, IC PMID:19556522

Genes annotated directly: involved in, IEA (7):
- EZR (ezrin)
- PPP1R9B (protein phosphatase 1 regulatory subunit 9B)
- PRNP (prion protein (Kanno blood group))
- RAB11A (RAB11A, member RAS oncogene family)
- RAB11FIP2 (RAB11 family interacting protein 2)
- VIL1 (villin 1)
- WNT3A (Wnt family member 3A)

Genes annotated directly: involved in, ISS; IEA (4):
- ARF6 (ARF GTPase 6)
- CLIP3 (CAP-Gly domain containing linker protein 3)
- PKP1 (plakophilin 1)
- PRKCI (protein kinase C iota)

Further genes annotated to more specific terms (7):
- ACSL3 (acyl-CoA synthetase long chain family member 3)
- ANXA13 (annexin A13)
- ATP2C1 (ATPase secretory pathway Ca2+ transporting 1)
- CLN3 (CLN3 lysosomal/endosomal transmembrane protein, battenin)
- CNST (consortin, connexin sorting protein)
- RACK1 (receptor for activated C kinase 1)
- ZDHHC2 (zDHHC palmitoyltransferase 2)

GO term: positive regulation of protein localization to plasma membrane
Any process that activates or increases the frequency, rate or extent of protein localization to plasma membrane.
Identifier: GO:1903078
Synonyms: positive regulation of protein localisation in plasma membrane; positive regulation of protein localization in plasma membrane; up regulation of protein localisation in plasma membrane; up regulation of protein localization in plasma membrane; up regulation of protein localization to plasma membrane; up-regulation of protein localisation in plasma membrane
Parent terms: is a regulation of protein localization to plasma membrane; is a positive regulation of protein localization to cell periphery; is a positive regulation of protein localization to membrane
Regulates: positively regulates protein localization to plasma membrane
Child terms with annotated genes: positive regulation of Golgi to plasma membrane protein transport (6); positive regulation of endosome to plasma membrane protein transport (2)
